# regulation of nephron tubule epithelial cell differentiation (GO:0072182)

Organism: Homo sapiens
Source: miEAA, GO Annotations indirect mature

microRNAs (54):
- hsa-miR-370-3p
- hsa-miR-506-5p
- hsa-miR-101-3p
- hsa-miR-200a-3p
- hsa-miR-3973
- hsa-miR-7849-3p
- hsa-miR-320a-3p
- hsa-miR-3688-5p
- hsa-miR-8062
- hsa-miR-3144-3p
- hsa-miR-29b-3p
- hsa-miR-520g-3p
- hsa-miR-744-5p
- hsa-miR-4474-3p
- hsa-miR-1-3p
- hsa-miR-532-3p
- hsa-miR-7108-5p
- hsa-miR-624-3p
- hsa-miR-132-3p
- hsa-miR-150-3p
- hsa-miR-375-3p
- hsa-miR-5586-3p
- hsa-miR-181a-5p
- hsa-miR-5010-3p
- hsa-miR-155-5p
- hsa-miR-92a-3p
- hsa-miR-607
- hsa-miR-34a-5p
- hsa-miR-122b-5p
- hsa-miR-124-3p
- hsa-miR-27a-3p
- hsa-miR-24-3p
- hsa-miR-34a-3p
- hsa-miR-2113
- hsa-miR-34b-5p
- hsa-miR-142-3p
- hsa-miR-875-5p
- hsa-miR-520h
- hsa-miR-885-5p
- hsa-miR-214-3p
- hsa-miR-10b-5p
- hsa-miR-221-3p
- hsa-miR-200a-5p
- hsa-miR-4765
- hsa-miR-512-5p
- hsa-miR-548l
- hsa-miR-34c-3p
- hsa-miR-30a-5p
- hsa-miR-183-3p
- hsa-miR-891a-3p
- hsa-miR-331-3p
- hsa-miR-4255
- hsa-miR-3162-3p
- hsa-miR-1226-3p
